Organism: Mus musculus
Source: miEAA, GO Annotations indirect mature

microRNAs (1):
mmu-miR-7a-5p

microRNA set: cellular response to superoxide (GO:0071451)
